# hth (homothorax)

Organism: Drosophila melanogaster
Source: TransmiR v3, literature

Activated microRNAs (1):
- dme-bantam: PMID 24039600, 25790852
